RNA 3'-end processing (GO:0031123)
Caenorhabditis elegans, WormEnrichr library Coexpression Predicted GO Biological Process 2018

Set type: genes predicted for the term from their co-expression with genes already linked to it

Genes (112):
cep-1, rrf-3, aspm-1, cid-1, gphr-1, ubq-1, zen-4, F25G6.9, cdk-11.1, pash-1, ruvb-1, polq-1, spd-2, spt-16, ntl-2.2, met-2, rnr-1, rpa-1, pir-2, coh-4, npp-15, tut-2, smrc-1, rsa-1, plk-1,
gld-3, rcor-1, pole-1, orc-1, rod-1, cel-1, F56D2.2, gon-4, cku-70, drsh-1, pold-1, ncbp-1, lin-35, natc-1, rad-50, nrde-1, tpp-2, msh-2, srgp-1, imb-2, pafo-1, hira-1, snpc-1.1, fbxl-2, npp-16,
glp-1, hcp-4, czw-1, div-1, popl-1, msh-6, K12D12.5, him-17, mans-4, tftc-3, ulp-2, skpt-1, athp-2, smc-4, coh-3, smu-1, mtr-4, nop-1, ify-1, dpl-1, npp-10, tim-1, lin-9, elpc-1, npp-1,
xpg-1, ani-2, apc-1, drh-3, cec-3, fbf-1, eftu-2, lex-1, npp-6, apc-10, ubr-5, T16G12.6, mcm-7, sel-10, hsr-9, spd-5, inx-14, fan-1, npp-21, wapl-1, immt-2, mre-11, mcm-10, eri-1, smgl-2,
patr-1, drp-1, ruvb-2, ints-2, eri-5, rrf-1, htp-3, him-1, klp-19, isw-1, sun-1, eef-1G
